retina degeneration
Mus musculus, Mouse Genome Informatics, Mammalian Phenotype annotations of single-gene genotypes

retrogressive pathological change in the thin layer of neural tissue lining the back of the eyeball, which contains visual receptors and can result in the impairment or cessation of retinal neural function

Identifier: MP:0001326
Synonyms: retinal degeneration
Parent terms: is a abnormal retina morphology
Child terms with annotated genes: retina macular degeneration (1)

Genes whose perturbation gives this phenotype (99):
- Acbd5 (acyl-Coenzyme A binding domain containing 5): Acbd5<tm1a(EUCOMM)Wtsi>/Acbd5<tm1a(EUCOMM)Wtsi> PMID:33244184
- Agpat3 (1-acylglycerol-3-phosphate O-acyltransferase 3): Agpat3<tm1a(EUCOMM)Wtsi>/Agpat3<tm1a(EUCOMM)Wtsi> PMID:28578316
- Agtpbp1 (ATP/GTP binding protein 1): Agtpbp1<pcd-5J>/Agtpbp1<pcd-5J> PMID:16465590; Agtpbp1<pcd-6J>/Agtpbp1<pcd-6J>; Agtpbp1<pcd-8J>/Agtpbp1<pcd-8J>
- Aipl1 (aryl hydrocarbon receptor-interacting protein-like 1): Aipl1<tm1Visu>/Aipl1<tm1Visu> PMID:15365178
- Aire (autoimmune regulator): Aire<tm1.1Doi>/Aire<tm1.1Doi> PMID:16172259
- Alkbh1 (alkB homolog 1, histone H2A dioxygenase): Alkbh1<tm1Klng>/Alkbh1<tm1Klng> PMID:21072209
- Apoe (apolipoprotein E): Apoe<tm1(APOE*2)Mae>/Apoe<tm1(APOE*2)Mae> PMID:16079201; Apoe<tm3(APOE*4)Mae>/Apoe<tm3(APOE*4)Mae> PMID:16079201
- Asic2 (acid-sensing ion channel 2): Asic2<tm1.1Lzd>/Asic2<tm1.1Lzd> PMID:14762118
- Atp1b2 (ATPase, Na+/K+ transporting, beta 2 polypeptide): Atp1b2<tm1Msch>/Atp1b2<tm1Msch> PMID:7525597
- Bbip1 (BBSome interacting protein 1): Bbip1<tm1.1Gne>/Bbip1<tm1.1Gne> PMID:24316073
- Bbs1 (Bardet-Biedl syndrome 1): Bbs1<Gt1Nk>/Bbs1<Gt1Nk> PMID:15322545
- Bbs10 (Bardet-Biedl syndrome 10): Bbs10<tm1.2Vmar>/Bbs10<tm1.2Vmar> PMID:26273430
- Bbs12 (Bardet-Biedl syndrome 12): Bbs12<tm1.1Vmar>/Bbs12<tm1.1Vmar> PMID:22958920
- Bbs4 (Bardet-Biedl syndrome 4): Bbs4<Gt1Nk>/Bbs4<Gt1Nk> PMID:15322545
- Bbs7 (Bardet-Biedl syndrome 7): Bbs7<tm1Vcs>/Bbs7<tm1Vcs> PMID:23572516
- Bld (blind): Bld/Bld<+> PMID:5656921
- Cep250 (centrosomal protein 250): Cep250<tm1Jzb>/Cep250<tm1Jzb> PMID:30998843
- Cep290 (centrosomal protein 290): Cep290<rd16>/Cep290<rd16> PMID:16632484; Cep290<tm1.1Jgg>/Cep290<tm1.1Jgg> PMID:21623382; Cep290<tm1.1Jgg>/Cep290<tm1.1Jgg>
- Cep78 (centrosomal protein 78): Cep78<em2Gpt>/Cep78<em2Gpt> PMID:36206347
- Cfap418 (cilia and flagella associated protein 418): Cfap418<em3Jyang>/Cfap418<em3Jyang> PMID:29440555
- Chsy1 (chondroitin sulfate synthase 1): Chsy1<tm1Lex>/Chsy1<tm1Lex>
- Clcn2 (chloride channel, voltage-sensitive 2): Clcn2<tm1Tjj>/Clcn2<tm1Tjj> PMID:11250895; Clcn2<tm1Mlv>/Clcn2<tm1Mlv> PMID:11976342
- Clcn7 (chloride channel, voltage-sensitive 7): Clcn7<tm1Tjj>/Clcn7<tm1Tjj> PMID:11207362; Clcn7<tm2Tjj>/Clcn7<tm2Tjj> PMID:11207362; Clcn7<tm4.1Tjj>/Clcn7<tm4.1Tjj> PMID:20430974; 2 more
- Cln3 (CLN3 lysosomal/endosomal transmembrane protein, battenin): Cln3<tm1.1Mem>/Cln3<tm1.1Mem> PMID:12374761
- Cnga1 (cyclic nucleotide gated channel alpha 1): Cnga1<m1Mhda>/Cnga1<m1Mhda> PMID:36115851
- cpfl6: cpfl6/cpfl6
- cpfl7: cpfl7/cpfl7
- Crb1 (crumbs family member 1, photoreceptor morphogenesis associated): Crb1<tm1Wij>/Crb1<tm1Wij> PMID:15316081; Crb1<rd8>/Crb1<rd8> PMID:22447858
- Crx (cone-rod homeobox): Crx<rd23>/Crx<rd23>
- Cx3cr1 (C-X3-C motif chemokine receptor 1): Cx3cr1<tm1Zm>/Cx3cr1<tm1Zm> PMID:17909628; Cx3cr1<tm1Litt>/Cx3cr1<tm1Litt> PMID:29669747
- Eccp: Eccp<1Jrt>/Eccp<1Jrt>; Eccp<1Jrt>/Eccp<+>
- Ercc6 (excision repair cross-complementing rodent repair deficiency, complementation group 6): Ercc6<tm1Gvh>/Ercc6<tm1Gvh> PMID:17326724
- Fscn2 (fascin actin-bundling protein 2): Fscn2<em1Fhan>/Fscn2<em1Fhan> PMID:30082328
- Gngt1 (guanine nucleotide binding protein (G protein), gamma transducing activity polypeptide 1): Gngt1<tm1Ogk>/Gngt1<tm1Ogk> PMID:21632928
- Gnptab (N-acetylglucosamine-1-phosphate transferase, alpha and beta subunits): Gnptab<Gt(OST97730)Lex>/Gnptab<Gt(OST97730)Lex> PMID:17962477
- Gt(ROSA)26Sor (gene trap ROSA 26, Philippe Soriano): Gt(ROSA)26Sor<tm1(SRF/VP16)Antu>/Gt(ROSA)26Sor<+> PMID:21552476; Gt(ROSA)26Sor<tm1(SRF/VP16)Antu>/Gt(ROSA)26Sor<tm1(SRF/VP16)Antu> PMID:21552476
- Gucy2e (guanylate cyclase 2e): Gucy2e<tm1Gar>/Gucy2e<tm1Gar> PMID:17255100
- Hsp90aa1 (heat shock protein 90, alpha (cytosolic), class A member 1): Hsp90aa1<Tg(Tyr)2396BOve>/Hsp90aa1<Tg(Tyr)2396BOve> PMID:31408169
- Impg2 (interphotoreceptor matrix proteoglycan 2): Impg2<em1Xjz>/Impg2<em1Xjz> PMID:32242237; Impg2<em2Xjz>/Impg2<em2Xjz> PMID:32242237
- Irf3 (interferon regulatory factor 3): Irf3<tm1Ttg>/Irf3<tm1Ttg> PMID:31281243
- Lpcat1 (lysophosphatidylcholine acyltransferase 1): Lpcat1<rd11>/Lpcat1<rd11> PMID:24557352; Lpcat1<rd11-2J>/Lpcat1<rd11-2J> PMID:20713727
- Lztfl1 (leucine zipper transcription factor-like 1): Lztfl1<tm1Zpl>/Lztfl1<tm1Zpl> PMID:30423168; Lztfl1<tm1.1Zpl>/Lztfl1<tm1.1Zpl> PMID:30423168; Lztfl1<tm1.3Zpl>/Lztfl1<tm1.3Zpl> PMID:30423168
- Map3k1 (mitogen-activated protein kinase kinase kinase 1): Map3k1<tm1Yxia>/Map3k1<tm1Yxia> PMID:21862560
- Mcoln1 (mucolipin 1): Mcoln1<tm1Sasl>/Mcoln1<tm1Sasl> PMID:17924347
- Mertk (MER proto-oncogene tyrosine kinase): Mertk<tm1Gkm>/Mertk<tm1Gkm> PMID:12556419
- Mfrp (membrane frizzled-related protein): Mfrp<rd6>/Mfrp<rd6> PMID:10967077; Mfrp<rdx>/Mfrp<rdx> PMID:21810984; Mfrp<rd6-2J>/Mfrp<rd6-2J>
- Mfsd2a (MFSD2 lysolipid transporter A, lysophospholipid): Mfsd2a<tm1Dls>/Mfsd2a<tm1Dls> PMID:27008858
- Mirc35hg (microRNA cluster 35, host gene): Mirc35hg<Gt(D016D06)Wrst>/Mirc35hg<Gt(D016D06)Wrst> PMID:23341629
- mpc298H: mpc298H/mpc298H PMID:27534441
- nmf246: nmf246/nmf246
- Nmnat1 (nicotinamide nucleotide adenylyltransferase 1): Nmnat1<tvrm113>/Nmnat1<tvrm113> PMID:27207593; Nmnat1<tm1Ruch>/Nmnat1<tm1d(EUCOMM)Wtsi> PMID:29674119
- Nphp1 (nephronophthisis 1 (juvenile) homolog (human)): Nphp1<tm1Jgg>/Nphp1<tm1Jgg> PMID:20081859; Nphp1<em1Lisu>/Nphp1<em1Lisu> PMID:34415307
- Nr2e3 (nuclear receptor subfamily 2, group E, member 3): Nr2e3<rd7>/Nr2e3<rd7> PMID:10805811
- Nsdhl (NAD(P) dependent steroid dehydrogenase-like): Nsdhl<Str-1H>/Nsdhl<+> PMID:11005611
- Oat (ornithine aminotransferase): Oat<tm1Dva>/Oat<tm1Dva> PMID:7550347; Oat<tm1Dva>/Oat<tm1Dva> PMID:10655512
- Pcare (photoreceptor cilium actin regulator): Pcare<tm1Kpal>/Pcare<tm1Kpal> PMID:25616964
- Pde6a (phosphodiesterase 6A, cGMP-specific, rod, alpha): Pde6a<nmf282>/Pde6a<nmf282>; Pde6a<tvrm58>/Pde6a<tvrm58> PMID:21052544; Pde6a<nmf282>/Pde6a<tvrm58> PMID:22183357
- Pde6b (phosphodiesterase 6B, cGMP, rod receptor, beta polypeptide): Pde6b<rd1-2J>/Pde6b<rd1-2J> PMID:17267005; Pde6b<atrd1>/Pde6b<rd1> PMID:11929848; Pde6b<atrd2>/Pde6b<rd1> PMID:11929848; 14 more
- Pde6d (phosphodiesterase 6D, cGMP-specific, rod, delta): Pde6d<tm1.1Wbae>/Pde6d<tm1.1Wbae> PMID:17496142
- Pdgfb (platelet derived growth factor subunit B): Pdgfb<tm3.1Cbet>/Pdgfb<tm3.1Cbet> PMID:12897053
- Pomgnt1 (protein O-linked mannose beta 1,2-N-acetylglucosaminyltransferase): Pomgnt1<tm1Lex>/Pomgnt1<tm1Lex>
- Prkcq (protein kinase C, theta): Prkcq<tm1Litt>/Prkcq<tm1Litt> PMID:26978024
- Prom1 (prominin 1): Prom1<rd19>/Prom1<rd19>
- Prpf3 (pre-mRNA processing factor 3): Prpf3<tm1.1Eap>/Prpf3<tm1.1Eap> PMID:20811066; Prpf3<tm1.1Eap>/Prpf3<+> PMID:20811066
- Prpf31 (pre-mRNA processing factor 31): Prpf31<tm1.1Bha>/Prpf31<+> PMID:20811066
- Prpf8 (pre-mRNA processing factor 8): Prpf8<tm1.1Eap>/Prpf8<tm1.1Eap> PMID:20811066; Prpf8<tm1.1Eap>/Prpf8<+> PMID:20811066
- Prph2 (peripherin 2): Prph2<em1Sal>/Prph2<+> PMID:37914688; Prph2<em1Sal>/Prph2<em1Sal> PMID:37914688
- rd14: rd14/rd14 PMID:21052544
- rd21: rd21/rd21
- rd22: rd22/rd22
- rd25: rd25/rd25
- rd26: rd26/rd26
- Rgsc1752: Rgsc1752/Rgsc1752<+>
- Rho (rhodopsin): Rho<Noerg1>/Rho<Noerg1>; Rho<Noerg1>/Rho<+>; Rho<tm2(RHO/GFP)Jhw>/Rho<tm2(RHO/GFP)Jhw> PMID:15184660; 12 more
- Rlbp1 (retinaldehyde binding protein 1): Rlbp1<tm1Jsa>/Rlbp1<tm1Jsa> PMID:11301032
- Rock2 (Rho-associated coiled-coil containing protein kinase 2): Rock2<Gt(OST440776)Lex>/Rock2<Gt(OST440776)Lex> PMID:19456252
- Rom1 (rod outer segment membrane protein 1): Rom1<Rgsc1156>/Rom1<+>
- Rorb (RAR-related orphan receptor beta): Rorb<tm1Mba>/Rorb<tm1Mba> PMID:9670004
- Rpe65 (retinal pigment epithelium 65): Rpe65<tm1Tmr>/Rpe65<tm1Tmr> PMID:9843205; Rpe65<rd12-2J>/Rpe65<rd12-2J>
- Rpgr (retinitis pigmentosa GTPase regulator): Rpgr<tm1Tili>/Rpgr<tm1Tili> PMID:10725384; Rpgr<Rd9>/Y PMID:22563472; Rpgr<tm1.1Sgj>/Rpgr<tm1.1Sgj> PMID:22807293; 1 more
- Rpgrip1 (retinitis pigmentosa GTPase regulator interacting protein 1): Rpgrip1<mpc269H>/Rpgrip1<mpc269H> PMID:27534441; Rpgrip1<tm1Tili>/Rpgrip1<tm1Tili> PMID:27162334
- Rras2 (RAS oncogene related 2): Rras2<Gt(OST47398)Lex>/Rras2<Gt(OST47398)Lex>
- Saxo6 (stabilizer of axonemal microtubules 6): Mdm1<m1J>/Mdm1<m1J> PMID:18805803
- Sdccag8 (serologically defined colon cancer antigen 8): Sdccag8<Gt(OST40418)Lex>/Sdccag8<Gt(OST40418)Lex> PMID:24722439
- Sema4a (sema domain, immunoglobulin domain (Ig), transmembrane domain (TM) and short cytoplasmic domain, (semaphorin) 4A): Sema4a<Gt(OST393408)Lex>/Sema4a<Gt(OST393408)Lex> PMID:15277503; Sema4a<tm1Kik>/Sema4a<tm1Kik> PMID:17409257; Sema4a<tm3.1Akum>/Sema4a<tm3.1Akum> PMID:23360997
- Slc1a3 (solute carrier family 1 (glial high affinity glutamate transporter), member 3): Slc1a3<tm1Kta>/Slc1a3<tm1Kta> PMID:17607354
- Slc4a5 (solute carrier family 4, sodium bicarbonate cotransporter, member 5): Slc4a5<tvrm77>/Slc4a5<tvrm77> PMID:35216333
- Smoc1 (SPARC related modular calcium binding 1): Smoc1<Tn(sb-lacZ,GFP)IR3.PV384Jtak>/Smoc1<Tn(sb-lacZ,GFP)IR3.PV384Jtak> PMID:21194678
- Sparc (secreted acidic cysteine rich glycoprotein): Sparc<tm1Hwe>/Sparc<tm1Hwe> PMID:9856777
- Trpm1 (transient receptor potential cation channel, subfamily M, member 1): Trpm1<rd15>/Trpm1<rd15> PMID:21052544; Trpm1<rd15>/Trpm1<rd15>
- Ttc8 (tetratricopeptide repeat domain 8): Ttc8<tm1Reed>/Ttc8<tm1Reed> PMID:21646512
- Ttll5 (tubulin tyrosine ligase-like family, member 5): Ttll5<tm1.1N>/Ttll5<tm1.1N> PMID:27162334
- Tub (TUB bipartite transcription factor): Tub<tm1Rok>/Tub<tm1Rok> PMID:10629044
- Tulp1 (TUB like protein 1): Tulp1<tvrm124>/Tulp1<tvrm124> PMID:21052544
- Tyr (tyrosinase): Tyr<c-2J>/Tyr<c-2J> PMID:15161869
- Ubb (ubiquitin B): Ubb<tm1Rrk>/Ubb<tm1Rrk> PMID:30935687
- Ush1c (USH1 protein network component harmonin): Ush1c<dfcr>/Ush1c<dfcr> PMID:14519688
- Wdr45 (WD repeat domain 45): Wdr45<em1Wrst>/Wdr45<em1Wrst> PMID:34043061; Wdr45<em1Wrst>/Y PMID:34043061
- Whrn (whirlin): Whrn<tm1Tili>/Whrn<tm1Tili> PMID:20502675

Further genes annotated to more specific terms (1):
- Ppargc1a (peroxisome proliferative activated receptor, gamma, coactivator 1 alpha)
